Organism: Homo sapiens
Source: Harmonizome dataset JASPAR Predicted Human Transcription Factor Targets 2025
Set type: transcription factor
Association: target gene-transcription factor associations predicted using known transcription factor binding site motifs
Measurement: association by computational motif search

Genes (2500):
H4C15, RUNDC3B, H3C7, H2AC11, FAM25G, ZKSCAN3, ASDURF, PDE4C, ACTBL2, SLC22A7, AKR1C1, LBP, RGPD1, AKAP17A, RBM3, GTF2IRD1, TFDP3, ASMT, XAGE1A, IL3RA, SPATA31D4, SPATA31D3, BPY2C, RNASE1, PRR20E,
KIR2DL4, COX8A, OR14A2, OPN1MW3, SLC38A1, MAGEB5, RGL4, KLC3, PRPS1L1, PMPCB, MRLN, FABP9, ZNF679, CABP5, CYP4F11, PDCD1LG2, MYZAP, ARL17B, RNF148, GABARAPL1, ENTHD1, ZNF24, SOCS4, TRAPPC3L, NLRP4,
CENPS-CORT, FBF1, WBP2NL, ZNF146, DUT-AS1, CCRL2, ANGEL1, SPNS1, OR2B3, SLC71A2, HNRNPCL4, AMOTL1, SLC61A1, KRTAP6-3, MIURF, RELA, DKK4, PRAMEF26, FCGR1A, IL26, CCL5, ITIH2, GTPBP6, IRGC, MMP12,
ARMCX5-GPRASP2, CADPS, DMTF1, FMC1-LUC7L2, KCTD11, FAM81B, DNAJC10, SPRR1B, CD22, LRRC28, CNKSR2, PBX1, CRLF2, EID3, PNKD, PMEL, RASSF8, RBAK-RBAKDN, CYP3A7-CYP3A51P, KRTAP5-11, RGPD3, HECA, RNF7, GAPDHS, ZC2HC1B,
CEP95, DISP1, TMEM144, SPATA7, OR7D2, NUP35, RBPJ, PCNX4, UGT2B15, NAT8, IBSP, ZNF713, IQCF1, RPS3, RLF, FFAR3, IL17F, GIMAP1, GIMAP1-GIMAP5, PTRH2, ABCC2, DUSP12, TMEM247, TMEM150B, SMR3B,
IFIT1B, ZNF185, AREG, MAGEL2, CEP295NL, OGT, TMEM39A, LOC100996750, PPM1B, NOLC1, CLCA2, VTA1, SELENOP, SND1, PADI1, NANOS3, DCTN4, UBE2E3, SLC35A5, ATAT1, RNASE7, CEACAM1, POGLUT1, MRPS35, UTS2,
ATAD1, FOXK2, ZDHHC11, SLC38A8, TINAGL1, COPS5, VPS72, KRTAP4-8, IL36G, LPXN, ZFY, OR10H4, SEMA4B, SGK3, RPS27, TMIGD3, SFTPA2, ZNF234, EIF5AL1, MCM7, GBP7, TRIM40, SNX10, SCYGR10, CEACAM21,
OR52B2, GSTO2, SLC25A15, SMIM20, IGSF23, PCDHGC5, UGT2B11, OSGIN2, RHOD, C1QTNF1, HGD, ERCC1, GAGE12B, HRNR, SERPINA6, DLC1, CHURC1-FNTB, SPDYE1, NEDD9, NPIPA8, ZFYVE16, MGAM2, SLTM, SEM1, RPS24,
TRIM54, LIPN, STATH, OR11H7, ZNF547, SPSB2, CEMIP2, CSF1, NFIA, GARIN5A, RFX1, NRXN1, GPR3, CHGA, TRMT10A, ZBED1, DHRSX, ROPN1B, OTUB2, NT5C1B-RDH14, SSU72L2, PPP2R3B, ASB15, PFKFB2, SPATA31H1,
TCEAL7, MOGAT1, C3AR1, NLRP1, MRPL55, CFAP44, MMAB, MYH15, CCDC70, PEF1, SLC19A1, CHD1L, GZMB, OR2T6, DNPEP, PPP1R15A, RBM14-RBM4, CLK4, TET2, VIT, FSTL5, TM2D1, SNAP47, SYS1, AIG1,
CDK5RAP3, STMN4, LRRC74A, ARSH, FKBP2, SERPINA2, DDX18, PRR23D2, SPDYE8, KRTAP4-9, TMEM219, SLC35B3, SIDT1, UGGT2, BPY2B, BPY2, BCS1L, OR2I1, COX7B2, SPRR3, MKRN2OS, ATG101, COPS3, FUCA2, SPANXN1,
PCED1B, TBC1D3G, PRAMEF6, ZNF606-AS1, PORCN, IFNA6, SOAT1, ISCA1, PLPP6, P2RY8, CHEK1, FGF13, TTK, HLA-DQB2, ZNF578, IQCJ, PRAMEF9, LMTK2, F2RL2, FSHB, PRPF38B, TM9SF4, DUSP28, HMGXB3, RAB43,
LRRN4CL, USP8, SPTBN5, KRT17, MLLT11, NHERF2, GPD2, PIGA, HKDC1, CDC73, RUNX2, TEX13D, VPREB1, TAS2R4, AGXT, CSNK1G3, PRR5L, WDPCP, CORO1A, BPIFA3, PTPMT1, KCTD18, CACNA1D, ZSCAN4, SLAMF9,
LRIF1, LYST, ZNF317, TOM1L1, CRIPTO3, TECPR2, CINP, BBC3, PFKM, SLC9A8, GALP, SERF1A, SERF1B, DIO2, SNX29, NPIPB2, CRK, CNDP2, HSPB3, TEX44, OTULIN-DT, NLRP2B, NPRL2, MRPL33, NR5A2,
TET1, RNF138, PILRA, PTPRU, OR4C5, DESI2, OR10A4, LRRC2, DEFB103B, C2CD5, EXOG, CYB5B, N4BP3, EREG, OR6K3, GIMAP5, LGALS12, MICALL1, MRPL37, ITPRIPL1, ARID1B, TMEM265, SPACA7, OR5AS1, OR4K14,
CBLL1, TIMM50, VKORC1L1, SEPTIN2, TMEM67, TRIM6-TRIM34, NSUN6, TPSB2, SDHAF4, GCLC, SCARA5, ALKBH7, SPATA31D1, PPP1R21, TNIP1, CLEC1B, BSND, OSTN, TEK, ZNF891, ZNF10, FCRL6, CPE, FZR1, ASCL4,
HBZ, PP2D1, OR8B4, BORCS7, LRRC53, ARPIN-AP3S2, BPNT1, OR4D2, TNMD, TBC1D3I, SLC22A14, RIMBP2, TMC7, FRMPD2, LIMS3, OR52N4, FAR1, BTNL3, EEF1AKMT3, MYO1B, SERPINA9, ATP7A, PGK1, OR11H6, VRK2,
LILRA6, USP25, SYNPO2L, CCDC152, SLMAP, PDPK1, TEKT5, CELF5, NMRK2, SPDYE2, GPR87, GABPB2, LRRCC1, ARHGAP10, MDFIC, OSBPL10, VEPH1, IGFBP2, ASL, STT3A, TELO2, PI15, KLKB1, ST18, TAC4,
OR4A16, CD300E, HLA-G, TREM1, RPL3L, DEFB116, SPDYE2B, OR10A6, BPIFA2, KRTAP13-3, HLA-DQA1, UTP3, NEU2, PLPBP, LMOD2, PBDC1, CPA4, MRGPRX4, CDH19, GALNTL6, OR4F17, VCY1B, TTR, OR12D3, HYAL4,
MS4A5, PATE3, TRHDE, RERGL, HERC6, DSCAM, SSU72L5, OR9I1, OLR1, TTC23, KXD1, GOLGA8Q, SLC6A18, CHAMP1, GPR149, CLEC3A, KRTAP2-2, DIDO1, MRPS23, SGCD, CNEP1R1, AZIN2, DDX46, LUM, EMC10,
CTR9, ETDC, SETD4, GALNT15, JADE1, PRAMEF15, IFNK, OR4A5, CHI3L1, SPMIP11, PDE8B, OR14L1, CLEC6A, GET4, IL1RN, CDC42EP5, ISG15, ZNF562, RNF44, WFDC3, DNTTIP1, AHCYL1, ELOVL5, DDX10, MCM10,
VPS37B, MTTP, STK38L, SEPTIN7, SSU72L1, SSU72L4, JOSD1, TDRD3, TMEM209, RRP1B, DDHD2, HPS5, GREM2, UGT2B28, STEAP1B, RSL24D1, MVK, UBC, NPIPA5, LRRC8C-DT, PAEP, TLR4, SNAPC5, CSF1R, IRF2-DT,
LARP7, TBC1D26, SSU72, LTN1, ADGRG3, SLC35D4, WDR12, NBEAL1, P2RX7, CHCHD2, SLC22A10, TRPC1, APEX1, PROCR, IYD, ZFYVE26, ABCG1, HNRNPH2, OR13A1, SLC25A36, CYLC2, ADAM30, DOP1B, PRAMEF11, TAF11L11,
ACVRL1, SLC41A3, AGR3, NEK1, CCN4, PRC1, OR4C46, CLTB, ISX, MAGEA3, SEMA3C, DPEP2NB, TAC1, FAAP20, RPRD1A, IQCF5, DCUN1D1, ACOX3, ACD, NTNG2, NMBR, TEDDM1, CNN1, SLC2A14, CHMP5,
CLEC2D, TRA2A, CFH, GTF2IRD2B, SSBP1, BIRC2, OR10R2, NOX3, SMCO2, HJV, SLITRK6, RNF182, ATF7IP2, EIF3I, FUT2, STAM, ACTL7B, TEX35, OR6K6, LELP1, KRTAP5-7, NLRP8, CDKL1, TRMT9B, ABI2,
KDM6A, GTF2H2C, TMEM156, MAPRE1, ZNF705G, IL15, KRT31, SLC25A21, DHX34, REG1B, IPO5, CLTC, SYNGAP1, KNL1, BBOX1, SCYGR2, N4BP1, LSMEM1, ECM1, PGAP1, OVCH2, H3-5, CNOT6, ANK2, OR4K5,
RNF11, STK4, PDE4A, SDC2, C1D, AGAP4, DHDDS, OR13C5, ZC3HAV1, CDK15, SLC25A52, SEC61A1, MUC3B, OR13C2, CDK10, TRIM22, ITGB5, SBSN, RIPK1, DNMBP, WDR82, OR56B1, GALNT17, OR10G8, EMILIN2,
MAGEB6B, PTS, ATAD3B, FMO4, MS4A7, MS4A14, PSKH1, PRAMEF20, SNX27, OR10X1, CCDC174, EMP1, KIAA1210, TNFSF13B, TCF7L2, TIMM10B, ARFIP2, KRTAP6-1, CHRNB3, OR2T5, ADIPOR2, PTPN11, CYB5R2, TEX50, ANXA8L1,
MAPK13, SNRNP40, CDC14A, OR8J1, ARCN1, FGF7, TCP11, LNC-LBCS, IFTAP, KRTAP4-11, TGIF1, OR2C3, FSCB, IL32, DENND1C, SLC35B1, LY6K, CBY2, TNFSF8, ZNF705A, ZNF512, KRTAP5-10, VSIG2, SCHIP1, STRIT1,
ZBTB10, OR5L1, MAGEA2B, MMP7, GTF2I, CDH6, MINPP1, ATP23, SPATA12, ZNF25, REG4, YTHDF3, IL22RA2, NDRG4, GOLGA6L10, UFC1, SAXO5, NPS, PSMA7, ADH7, F12, GOLGA8R, GOLGA8O, BCO2, POLR1B,
ICA1, UBA5, KLF18, PIK3C2G, UVSSA, AURKB, SYT14, DDI2, OR5D13, ABHD6, ZG16, ZNF506, CAPN2, CASP14, PLB1, SOFU1, PRAMEF1, ZNF771, ELOF1, PNPLA3, CBR3, IL31RA, GLIPR1, FXYD2, ADAMDEC1,
PSME3, GOLGA6L2, SMPD1, LCA5, TAAR1, CCDC22, SMIM21, TRAPPC6A, DYNC2I1, PCDHGB4, CSRNP3, ZNF165, RNF151, GIPC3, SLC36A3, LZTS1, MINAR2, CD180, DMD, MMACHC, KRTAP22-2, IL33, CROCC, INSIG1, SULT4A1,
DAW1, MEIOB, OR2J3, PLA2G4B, IL23A, NTS, SPANXB1, CEACAM20, SNX15, DGKB, MAGEA10, MGP, SH3GL2, PPIAP39, OR8U3, GKN1, TMEM92, SLFNL1, OR51E2, OR51C1, TPRA1, ODF2, HHIPL2, NFKBIL1, EHF,
ZNF460, STX19, LGALS9C, HSD17B3, TRAPPC8, UBE2NL, ITPKC, ZNF623, ETFRF1, TMEM260, DEFB135, UBAP1L, SLC34A2, POU5F1B, BMAL1, ATG3, MGAM, ZNF714, TAF11L7, DNAI7, SLFN14, RPL26L1, PTPRA, PSMB11, FANCM,
FAM209B, HSFY1, ARSG, SLC22A24, KDM4C, GDAP1L1, OOSP4B, RPA3, SCYGR3, ZNF596, TAS2R41, CDC42SE1, WDR7, ACMSD, TINAG, NUCKS1, SLCO2B1, DCAF4L2, APOC3, PLP2, SYNGR2, KRT32, IQCJ-SCHIP1, TYRO3, FAM107B,
LOXL2, LINC02268, LGI1, CYB561D2, HTATIP2, EFCAB13, ZBTB16, TPST1, IL36R, REXO2, CELA2B, CLDN2, P2RY10, MRPS16, NPIPA2, XPOT, UBE2Z, GPX8, ANXA13, SCGB2A2, YPEL5, GSG1, THUMPD3, SRGAP2, GUCA1C,
LY6G6F, CLDN12, NXF1, OR2B6, KLF9, ST3GAL5, KLC1, SMARCAL1, CCDC160, LDLRAD2, TMEM272, ZNF41, HTR3D, PPDPFL, INO80B, H2BN1, PDK2, ARHGAP33, HPD, SENP8, MINDY4B, FHAD1, ZNF33B, TYK2, GSTA5,
APOA5, UPP1, NRBP1, SYT12, BAX, SMIM10, SLC25A41, CD70, ZNF429, UMOD, CYP19A1, RDH13, B3GNT4, CA1, GTPBP1, SMOX, RAB9B, SCEL, GPR32, KGD4, COX4I2, SLC10A2, LYPD6B, NPM1, HTR3E,
PRPF18, IQCF6, EDDM3B, EPC2, NLRX1, SPMIP10, OR5AR1, PRDM9, ZNF674, OR8K3, POTEF, CLEC7A, OR4K15, TULP2, RFLNB, IFNA7, ZFP91, TRIM64C, SLC16A1, MCTS1, BCL2A1, KRTAP4-5, CEACAM6, ABLIM3, FOLR2,
VPS25, PPEF2, RETN, CDCA4, LRIT2, CNPY3, CCL20, LIPH, STK39, PPP2CB, SLC26A7, FGF1, TNFSF11, OR8K5, NDNF, MMP1, OR4N4, OR4N4C, RUNDC3A, GOLGA6D, GOLGA6B, NWD1, CRISP2, SPDYE18, RPL19,
DCSTAMP, ZNF197, PSMC2, KRTAP21-1, TFEC, TRMU, CAPN7, NLRC4, FREY1, SSTR2, SLCO1B1, ZNF474, GGA2, S100A11, ACR, ADGRE2, PHF6, CYP3A5, OR4M2B, RAB19, AZU1, ADPGK, SGCA, OXSM, TRIM13,
OR10G6, SRFBP1, TRPV1, ANKRD42-DT, GOLGA8T, GOLGA8N, GOLGA8J, FAH, ARHGEF15, TRIM38, REG3A, PRDX5, OCM, BPGM, SPINK13, HEPHL1, CLCA1, ZNF226, YAE1, OR5K4, HEATR4, TOR3A, LRRC61, SNX12, SPATA45,
SPX, FFAR2, SPATA31A3, OR5T1, MYLK3, SLC25A23, MT1HL1, CALHM6, CD200R1, HPX, RGS9BP, LCP2, LGI3, NDUFA2, KRTAP3-2, CLCF1, FABP3, MYCN, TTC12, PCDHGA5, GALNT18, CCT2, ANKRD20A1, PAFAH2, MAGEA8,
USP43, GLO1, RGS18, OR1B1, ZNF614, CLDN18, OR10K2, SCYGR4, GLYCTK, LETM2, WFDC13, CAMLG, PRELP, DNAJB6, DRC1, CTCF, OR2L13, HCFC2, CD226, BRWD1, PCDHA6, ZAN, NELFCD, QTRT1, PLAAT1,
TMEM270, EPX, PFN2, LY6S, BET1, LRRC43, SNRPA, NLRP2, RPS26, SPACA5B, DUSP13B, ARHGAP9, LIPG, MSANTD4, SRI, CCAR1, RPL36, GFRAL, ARHGEF6, LTA, LY9, SH2D3C, AK4, PNLIPRP3, TXNDC2,
TMEM52B, BEST4, PM20D1, SLC17A2, SCYGR5, TINCR, KLRK1, CORO7-PAM16, LSM14A, RPTOR, FBXO9, NBPF19, CCDC187, TAS2R3, INPP1, TRPS1, MCMDC2, CCDC9, NCAN, URAD, RPS6KB2, IRAK3, MYH16, NCKAP1L, OR8G5,
AWAT1, GABRA5, TOMM40, RHEX, DTX2, PGC, TCP10L, ANXA1, DDA1, RNF125, DEFB104B, DEFB108B, SLC25A16, FRMD8, DAND5, SPAG4, SRRM5, ADNP2, H3C13, CSNK1G2, CCL8, PINX1, CCM2, FAM187B, ENKUR,
CLSTN2, TEAD1, VASP, COLGALT1, RCVRN, POT1, RBM23, NRBF2, HAUS5, UBQLN3, OR6A2, TBC1D25, CDC5L, TIPRL, TCEANC, ARIH1, IZUMO1, ANKRD22, SULT1C4, SIRT4, HSFX2, IGFL1, FOXA1, TSC1, DYNLT4,
BCAS2, CENPW, SELENOK, MOV10L1, PCNP, RNF212B, CTRB1, OSGEP, SPATA19, TGIF2LY, TGIF2LX, ZGRF1, CREB3L4, RANBP6, PLG, SYP, SLC9A1, H2AB2, ARSI, AVEN, TMEM128, STEEP1, NME1, MAP3K10, RAD17,
VAMP7, SPATA2, SCPEP1, GPR42, ZXDB, OR10K1, ITFG2, CRKL, HAPLN1, PRSS23, MTHFSD, RND3, ZDBF2, ISY1-RAB43, SERPINE1, OR51A2, DYNLT3, GTF2H1, MPZL3, FAM170A, TPRX2, HBS1L, ZC3H3, REG1A, CHEK2,
OGDH, PLSCR5, PI3, CAPN11, DUSP14, ETV2, TAF4B, GNRH1, RNF166, CTU2, SCIMP, ATP6V0A4, SLC41A2, RAB11FIP3, MMGT1, SLC9A7, CTC1, ZFYVE27, TAGLN2, SLF2, EFCAB3, FGB, DNAJC12, UGT2B10, KRTAP19-5,
SRPX2, GNL1, TSSK1B, PCSK6, WSB1, PLK4, OR5AN1, TMSB15C, GARIN1B, HADH, UBALD2, RBM25, KRTAP19-4, BBS7, MAGEA9, ZNF548, ZNF675, BDKRB1, FANCD2, CSAG2, PMS1, CAPZA2, C4BPA, DNAH1, MAP1LC3A,
TNFAIP6, ZNF501, OR52E5, CLCN3, ADAMTS13, MOCS2, TSPAN6, OR51B6, HABP2, CD84, ERI1, DCTN3, CXXC1, CPM, WFDC11, OR5D14, KIAA0408, KRTAP9-2, CMTR1, PPA2, IFNA2, PRAMEF10, WDR18, APLP2, RLBP1,
OR10H3, FMO5, TTLL7, CCDC148, PKP4, DEFA4, NCOR1, CCNI, BUB1, TTBK1, OR4E1, XAF1, MROH7, PDHA1, CDK16, CHST7, ZNF22, COL5A2, EDC3, LGALS7B, NDUFA11, TRIM49, ALLC, NDUFV2, EMC4,
SNPH, PRKCB, ZBTB18, GPR141, ETS2, THAP3, C1QTNF2, OR11H1, OR11H12, LIAS, RPL9, BIN3, PXDNL, GOLGA6A, PPP6R3, NRG1, ANAPC16, SRD5A3, PIDD1, PLIN2, CALR3, NRN1, SLC35B4, CD37, SLC9B1,
ZNF268, RIMKLB, KLRC3, LYRM9, LRRC31, ATP5MC1, CTAGE8, ZNF138, RFC3, ZNF334, KLK2, ATP1A4, TAS2R38, CEP164, ZNF470, EQTN, POMGNT1, H3-3B, TBC1D32, NBR1, FGFR4, SEMA4C, DGCR6L, MRPL13, AMZ1,
WDR37, IQCK, OR10G7, NR4A3, FBXW8, DHX40, CNOT10, MNDA, OR2M7, ADAR, LY6E, GOLGA8B, EPS8L3, TBC1D14, ZNF473, RHOH, GPR35, MAGIX, ZNF75A, EML4, TAS2R42, ARMCX1, MOGAT3, CIBAR1, GGPS1,
SNRNP200, SIDT2, COQ4, TRUB2, BUB1B-PAK6, NUP98, PGAP2, CPNE8, NIPSNAP3A, CD109, ANTXRL, SATL1, ZNF711, DLX6, CALD1, SLCO1B3, GALR3, TSLP, OR51Q1, HAT1, KRT16, GJD3, RPN2, CCDC149, TSPYL5,
NOP9, MTRF1L, RNF141, KLHDC7A, HSBP1, MPV17, SOAT2, OR1J4, MAFG, DPEP1, ABCF3, PRAMEF4, PRRC2C, PSMA8, STX17, POLR2J3, ARL14EPL, ODF1, CFHR4, TBCCD1, NAP1L5, GLYAT, CHIC1, KIF3B, SUPV3L1,
SMIM5, MAGEB6, BABAM2, AP1M1, MMP13, TEX264, DEFB103A, SNUPN, FER1L6, VGLL4, BRK1, CYP2D7, OR8B3, WIPF2, GPR160, BAAT, ZNF112, MPP7, PCDHA9, IGBP1, DRAXIN, GPR85, RTF1, DMXL1, ZNF716,
SKA3, TMPRSS11F, PLEK2, SPAG11A, SPATC1, TNFRSF11B, SETD7, RPUSD2, LUZP1, CCDC86, ZNF233, SLC35G2, AMPD2, GUK1, AKR1E2, AGBL1, DDO, LMOD3, USP17L2, RBM33-DT, PXYLP1, CSDE1, CPB2, TNS4, UGGT1,
CIMIP7, ENSA, RIPK2, ADRA1B, HTR3B, EIF4G1, DCDC2B, TMT1B, TIGD6, SIAH1, GJA9, UQCRB, DAB2, BRIP1, ADCK5, PITRM1, LIMS1, CFAP141, OTOL1, ZNF705B, OR1S2, CYP4A22, OR52J3, SPACA4, GPATCH2L,
IL3, BPIFC, LGALS14, MOSPD3, THEMIS2, PCDHGA11, CSNK2B, CCSER2, FLG2, ZNF175, PECAM1, PSMA6, RAP1B, SCCPDH, SGCG, DRD3, PHF20L1, MAGEA9B, CLU, GBP5, SPEM2, ABCA12, IFT27, GTSF1L, VPS11,
IVD, OR8S1, MAGEA12, CSAG1, PPM1A, STARD4, TRAK1, MARVELD1, OR9H1, PRSS8, ASAH2, PCDHB15, UBXN4, SLC38A3, ARPC1B, MFAP4, ACTL7A, DDC, ZNF397, PTGFR, LEKR1, MICU3, OR2L3, BTK, SPATA31G1,
PLEKHM2, PTHLH, RPL6, RHOJ, PLEKHF1, ZFAND2B, GCC1, CATSPER3, BTNL2, FETUB, SYCP2L, ATP2C1, CLCA4, GPX4, BTG2, HINT3, KRTAP9-8, CHST11, OR8G3, GZF1, DTD2, NPIPB8, GRIPAP1, OR1L4, IL20,
PEDS1, OR51V1, LCE3B, CECR2, ZFP2, PPP1R27, NINJ2, HIPK1, PRDM2, UQCRFS1, COBLL1, PCDHA5, FAM90A1, ARHGAP42, TRAF1, OR5AK2, SLC30A3, NDUFA9, AKAP3, HSD3B1, SBK3, FRS2, PLXNA3, KRTAP9-3, ARMC12,
PATJ, NPNT, OR1M1, FPR2, CYP4B1, SFTPC, OR7G3, DHCR7, RUBCN, ST3GAL3, CDC16, ATXN1L, OR4C6, RAPGEF6, KIR2DS4, CAV2, RAB40AL, PWP1, SBF2, FGL2, VWA7, NOL6, GTF2E2, COMMD4, SFTA2,
ADCYAP1, APBB3, GJB4, SLC35A4, TMEM102, DDX42, TIMP1, CC2D2A, MBTPS1, FKBP15, NSRP1, TXN2, FAM236C, CXCL10, VTI1A, ZNHIT1, IST1, SLC67A1, SERPINB8, MYOF, GPR152, EMCN, PNLIPRP1, CAPN3, KCNMB3,
SP8, TAS2R5, UGT1A8, TARBP2, HYLS1, RHOBTB3, SAP30BP, RECQL5, GALNT12, TAFA4, RAET1E, AADACL3, BDNF, OR2A4, EPHB3, TAFAZZIN, TLK1, RUSC2, PIK3CG, TCHHL1, POLR1A, MYT1L, DPY30, RPP21, GOLGA6C,
A4GNT, KLHL38, EVI2A, ABCB4, OR4D6, ITGB1, GLIS3, UCN2, PANX1, IGSF1, MBNL2, CEP152, CCDC198, POLR1H, NOL12, ADH1B, FAM184A, IL1A, CCNT1, OR6S1, RAB3GAP1, CAMK4, PALD1, BLTP1, ATN1,
SEPTIN4, TAF5, TFAP2B, METTL22, KRTAP11-1, PSMD12, KIAA0232, SLAIN2, CHMP4B, SLC35E4, CD2, MAGEA6, SMIM36, CATSPER1, SLC10A5, FCRLB, TPBG, KLHL5, ZNF658, BCHE, CREB5, DTD1, SFI1, THBS1, TMPRSS11E,
SCPPPQ1, NPEPPS, SYNE2, RO60, GRIA3, DUSP21, ZP4, KIF17, MMP25, SIK2, LRIT3, HBD, TAS2R46, ZNF439, MTPN, BCL2L15, OR10A2, BLOC1S3, RAMP2, LHX4, KIF5A, TXNL1, KRT28, GARIN1A, PHF14,
YIPF1, RGS21, CDK8, LHFPL5, LEMD3, ZNF157, TAAR2, TCN1, NPPC, CENPH, PQBP1, ULBP2, PPT1, MTM1, BNIPL, TIMM10, ABHD8, MAPRE2, TMEM207, TUBA3C, DNASE1L3, ELK4, ZEB1, EVI2B, ATP10A,
MRPL54, RNPEPL1, MDM4, WFDC6, MUC22, ADORA2A, NFILZ, LSP1, GNA15, SPAG5, NEU3, RANBP2, SCGB1D1, OCIAD1, TFF3, SFRP4, CCDC30, SIGLEC10, ANKS4B, CSP2, CLTA, PTH1R, VWA3A, NCEH1, CCL15,
CLDND1, CD3D, OR5BS1, TRIM51G, F7, F11R, OPALIN, OR8D4, TMEM198, ADGRL3, SLC16A5, PRNP, KRT33B, RPL10L, INF2, KHNYN, TARP, ZNF189, MRPL50, CRHBP, NACA, TBC1D3, TBC1D3B, ICOS, ABCB11,
MPP3, SCGB1D4, COL26A1, SPANXA2, SFTPB, GCNT2, RNF224, CCDC144A, GFM1, DDR2, FLII, TTF2, RNASE12, TMEM17, CDX2, AQP3, HMGCS2, LHFPL2, CBLN2, HSD17B6, GPR15, DPYD, RYR1, ATP6V1F, FCMR,
MYH10, S100A2, ZNF821, IKZF4, ZNF627, HDAC11, NHLH2, SPATS2, KRTAP6-2, AQP12A, ZNF211, HEPH, DOT1L, GPRIN1, CLEC12A, TMA7B, LDHC, ABRA, VWA5A, SYAP1, PDPR, TACC1, ARSF, ST6GALNAC5, SNRPD2,
CFAP73, C1QTNF4, OR5T3, ASB11, APOBEC1, COL10A1, LGSN, ITIH4, LACTBL1, SKA1, XIRP2, IFNA4, RAB3C, ASCL3, DCBLD1, THOC6, RBBP6, METTL2A, METTL2B, SPACA3, FYCO1, SLC51B, ATXN7L3B, EPAS1, TGFBR2,
TUBB3, GKN2, ABRACL, SNAP25, NLGN3, IL19, IQCF2, PSAPL1, OR4C12, HHATL, BRMS1L, APOH, GABARAP, NME2, RFX6, TMEM109, MRAS, SRARP, ABCC1, GOLGA6L9, TMPRSS6, GZMK, COL17A1, GPSM2, GOLGA8H,
CLN8, TAS2R30, TBC1D17, GABRR3, RALGAPB, TDG, UQCC6, THSD4, VN1R2, OR2Y1, FOXO4, PRPF8, SH2D1B, LYPLA2, SPDYE6, ANKFN1, PLCG2, PLEKHM3, ASPN, SASH1, OR4P4, LITAFD, TOE1, COLEC10, L3MBTL2,
TOM1, PAGE1, P2RY1, GSTA1, DACT1, ZBTB38, CFAP221, DUXB, LCE7A, GSPT2, SLC6A17, AKAP4, KLHL40, MS4A15, TLDC2, ADRA1A, SULT1E1, IL9, BBS2, OR2L2, CYBB, OR3A1, OR1Q1, OR51G1, CDR2L,
UBASH3A, EIF4EBP3, ADH1A, ATP6AP2, VDAC3, OR4K13, SPATA32, SELENOI, YIPF6, FIGNL1, TSPAN15, OR2C1, SGSM1, SYNDIG1L, CNOT9, ZNF699, FASLG, REELD1, MTCL3, CLN5, ZNF613, TOR1B, USP26, TMEM81, IL2RA,
TAS2R10, ARHGAP26, HSPA14, MSANTD7, ANXA10, MLST8, CSNK2A3, SLC22A9, DHTKD1, PLEKHG7, KRTAP22-1, BAG5, NKX2-3, LIN28B, EXOSC5, FASTKD4, IL6R, CWF19L1, CASS4, DGKH, TAF11L6, TAF1L, AGPAT1, ABRAXAS2, TAS2R8,
ASCL5, TCIM, SEMA3E, FURIN, MDM2, OR1A1, MRC1, PTGIR, BHMT, ADGRA1, LRRN3, ATP10B, CALU, SERPINH1, MYBPHL, GUCY2C, BPIFB1, BCO1, TSR2, CCT3, ATP6V1B1, NICN1, CXCL17, AGAP6, ADIG,
MRPL43, SPSB1, CALHM5, BCL7A, TMCO2, CTSH, PGRMC2, CDSN, ENPP1, SELE, ACY1, EPC1, ARL8B, NUDT16, FSD2, ZNF365, CD3E, SMU1, DNAAF11, BMP15, ZNF567, CES4A, IMPACT, SUV39H1, HSPA13,
SELENOF, AKR1B10, EHBP1, UNC45B, TAF11L3, VWA2, PRAMEF7, OR10G3, ZFPM2, MSTN, KLHL3, STOML2, PPP1R37, MANEAL, SEMG2, GP6, CRISPLD2, RPA4, CERKL, ARL5B, ATP5MGL, GOLGA6L22, GOLGA6L25, MZB1, TRAF3IP2,
UBAP2L, TPCN1, DRC10, GATC, TRIAP1, CYGB, ZNF587, KRTAP13-2, PADI4, PIGG, ZNF721, KCNJ2, OR10A7, BCAS3, DDR1, ATAD5, FAM219B, FAM186A, JCHAIN, IFT43, EIF4A3, IFNL2, CCT4, ITGA2B, ZNF282,
STK11IP, SYVN1, RNF144B, ZNF34, PRSS38, FUBP3, AEBP1, NCR1, DNAJB2, FAR2, NCF1, UGT1A7, IFITM3, AP2B1, H2BC6, STAC, ODAPH, IL13RA2, TMEM236, IFNA17, FCRL4, IGFLR1, FERMT3, ANKRD44, KPRP,
SPMIP2, ZNF441, TRIOBP, SULT1A1, SEC14L3, PIAS1, PROK1, CCR9, OR7D4, MRO, OR6Y1, TMEM273, BICRA, DNAJC5, SHLD2, THNSL1, OR10G4, TGFB2, DNALI1, SLC22A16, TIPIN, SACM1L, SERPINA7, PEMT, SMAD4,
PTPN13, LCE5A, MGST2, CASP12, REM1, PNPLA8, CPSF6, HAX1, ZNF257, PITHD1, USP17L10, RASSF3, PRKD1, OAS1, ANAPC7, SPRR2G, CELA3A, ELF3, SYDE1, C1GALT1, NDUFS7, ZSCAN9, NEIL3, CUZD1, ATOH8,
SCGB1D2, MAGT1, OR52N1, CLDN25, SELPLG, TMEM268, OR2AK2, SERPINF1, RPS11, CCDC192, SCN2A, MBOAT4, EML6, OR4C16, GPR82, FUT5, TMEM220, ATG9B, ANKEF1, DCLRE1B, CLSTN3, CCDC178, OOSP2, APOL5, IL12RB2,
IL9R, DYNC1H1, MBNL1, VCX, DENND6B, PRP4K, SCYGR7, PCNX2, STXBP5L, PLCB4, KIR3DL3, BTN3A3, DEFB136, OR4D11, SPDYE13, SAMD13, VXN, CD36, FLNB, LY6G6F-LY6G6D, GPD1L, MIA, G3BP1, ZBTB47, KIF4A,
PPP2R5D, APH1B, IDO2, SLC15A5, GRAMD2B, AGR2, CD40, DAG1, CD163L1, P2RY2, TRABD2A, ASAH1, FPGT-TNNI3K, NLRC3, MFAP2, NAB1, SV2B, CD63, EPHA3, ZNF475, OR5B2, TCEAL2, DNAJC15, TGFB1I1, KIF2C,
ARL14, RAG2, SLC36A2, SLC20A1, ALG1L2, MYH1, NPVF, TBC1D13, RBMY1D, RNASE9, CSTA, ZNF664, PLCD4, MPP2, ZNF761, BBX, TRIM43, NAA16, NANOGP8, AK2, TIMP4, CLEC18B, PCMT1, OR1D2, PKD2L2,
GET1, ASRGL1, MCTP2, DMAC1, DLEC1, OR10H1, PLCB1, NT5DC4, CTNNA2, AGTR2, CD38, CYP2S1, ZMYND12, PPCS, GPR107, PIKFYVE, GUCA2B, SLFN12L, CBY3, MOB1B, MYADM, SLC22A11, OPN3, KIF20B, KIF1C-AS1,
RPEL1, OTOA, MYOCOS, ARF5, ANO3, STX4, TPGS1, OR2T11, CPA6, TRIP12, NANOG, RBM44, RHBG, SHBG, VCX3B, TMEM216, MRPL41, LRRC71, AGXT2, SLC4A3, PDSS2, LSM12, NUP214, RBM6, PCDHB3,
VSIG1, SEC14L6, MRPS26, ADAMTS12, HMHB1, GNA11, ICAM2, PALLD, TMLHE, GLOD5, KMO, PLAC8, VNN1, HRCT1, STEAP2, ITM2C, TENM2, TXLNG, KCNE2, ZNF19, JAKMIP2, PACRG, KCTD7, FMNL1, SF3B6,
TYRP1, ZNF862, EFCAB10, CCL17, SPMIP9, DEFB134, PRXL2C, EPN3, LIMK1, NDUFC2-KCTD14, OR2G3, NETO1, SLC24A4, LCE2A, INKA1, OR4Q2, ZNF490, SIRAL2, MIDN, TACO1, KLHL42, ZCCHC4, AXDND1, PCBP4, SERPINB5,
DIS3L, ANKRA2, ELP3, RNF32, MYRFL, TMEM201, GIPR, SAMD9L, STARD9, HRC, CCDC32, KCTD5, UCP3, FARP1, VEGFD, GLT8D2, PIGU, IL17D, KRT13, ALAS2, SPTBN4, TGM7, EDRF1, POSTN, TSGA10IP,
PPARGC1A, IGF2R, FUZ, CSF2, PCDHA4, DEFA5, TCEAL5, GYG2, CHID1, PCDHB8, RBM5, PRTN3, NFATC2IP, MANBAL, JMJD6, ACRV1, FAM240B, C8B, MKKS, NPIPB6, CD101, ANO10, FAM167B, ZNF83, PSMD14

Set: FOSL2::JUN
Link: https://jaspar.elixir.no/matrix/MA1131.2
